# 4-galactosyl-N-acetylglucosaminide 3-alpha-L-fucosyltransferase activity

Organism: Canis lupus familiaris
Source: Gene Ontology annotations
Aspect: molecular function
Evidence codes: IBA biological aspect of ancestor; IEA electronic annotation; ISS sequence or structural similarity

Catalysis of the reaction: GDP-beta-L-fucose + beta-D-galactosyl-(1,4)-N-acetyl-D-glucosaminyl-R = GDP + 1,4-beta-D-galactosyl-(1,4)-[alpha-L-fucosyl-(1,3)]-N-acetyl-D-glucosaminyl-R.

Genes annotated directly (4):
- FUT4 (fucosyltransferase 4): enables, IEA; IBA
- FUT5 (fucosyltransferase 5 (alpha (1,3) fucosyltransferase)): enables, IEA; IBA
- FUT7 (fucosyltransferase 7): enables, IBA; IEA
- FUT9 (fucosyltransferase 9): enables, IEA; ISS; IBA

Identifier: GO:0017083
Synonyms: galactoside 3-L-fucosyltransferase activity
Parent terms: is a alpha-(1->3)-fucosyltransferase activity
